# HOXD11 (homeobox D11)

Organism: Homo sapiens
Source: DoRothEA, low-confidence levels D and E
Confidence scale: A (highest, curated) to E (lowest, predicted from motifs or co-expression)

Confidence E, positive mode of regulation (412):
ANK2, CALHM5, IQCF5, THAP8, OR2T35, TBC1D4, STIM1, TIMM13, OR8S1, NCAPD2, PIP4P1, DYRK4, ATXN2L, RANBP3, CCDC88A, XRN1, UBR1, TTC23, CDC42BPB, NECAP1, TNFSF13B, ZNF735, PTK2B, SNAI3, TSTD3P,
MRPL51, IPO8, PSEN2, LPIN1, TAL1, SH3BP1, TSGA10, DACT1, DMD, CZIB, NEMP2, C6orf89, LIPT1, DPYSL3, DOCK10, RCHY1, FFAR3, LGALS8, NUP35, HAUS1, CD40LG, GSTP1, GPR32, GAS1, FRRS1,
RPP21, TTPA, OPCML, MAP3K13, GNB4, CRYGN, TAF7L, ZNF484, CACNB4, RIMS2, LRBA, CDADC1, CSDE1, PPP1R11, STX4, NUCB2, TPP1, RGS22, TMCC2, OR5AK2, ZNF709, OIP5, TAS2R1, WDR64, METTL13,
SMR3A, PYCR2, TSHZ2, MYB, AP2B1, CNOT11, G6PD, AP1G1, TAOK3, PACRGL, COPS8, CT47A3, UNG, RPL5, CDH7, LARP4, ICE2, SMG1, B3GNT5, PISD, TGIF1, STEAP2, HNMT, PLAC1, FRMD6,
YTHDF2, INTS7, GNPTAB, OPLAH, KDM7A, SLC31A1, RFPL4A, HOXB3, LYST, ZNF454, GTF2H1, TSACC, NRK, NEK4, TBX15, KIAA2013, C1orf185, GMPR2, PCBP3, EPRS1, ARLN, GRID2, VPS13A, SATB2, NEDD8,
TANC2, PRH1, HBS1L, CLDND1, OR4F15, MRO, MAP3K19, DNAJB2, DLST, RPS12, N4BP2L2, FKBP15, SPON1, CPNE8, IL6ST, ZNF85, STMND1, SLCO1A2, CASK, GGCX, PGAM4, CACNA1D, OMG, DGCR6L, SEMA6A,
ZNF92, UBE2U, RPS4Y1, PDE10A, PCCA, CSNK1A1, SERPINB12, RBFOX1, EMC3, ATP10D, TCERG1, EML1, AZI2, GUCA2B, SPRR2F, SLC35F1, NMNAT3, SMOX, EXOC8, WFDC2, KIF1A, MBD3, TJP2, WDR62, EFCAB11,
OR56A5, CYSLTR1, ZNF273, TENT4B, CHD9, TRIM51, ADNP, ARHGEF7, FYB2, NUSAP1, HOXB8, GON4L, AURKC, SRPK1, EMC9, SMKR1, CCT3, ZNF716, ZNF714, FABP6, ZNF383, SLC27A2, CELA2B, LRP1B, KCTD3,
TMEM217, SCNN1A, KRT1, MGAT4D, AMOTL2, SLC38A1, AKR1D1, SYCP3, NOAZFP, RGS21, SRRM4, UGT2B17, MYO18B, MARCHF10, CCL28, BUD23, SND1, CYLD, CT47A6, MAP3K4, FGD5, TAS2R8, TEX11, SARDH, OR8B2,
CAPS2, ST7L, ATP5F1A, TTC32, DOCK8, FAT4, RGL2, DYDC2, SLC30A5, MACF1, DLAT, STK31, HSD17B12, LMO3, ARHGAP28, ARPP21, F11R, SLC2A5, MRPS18C, RANBP9, THSD7A, CT47A12, THOC5, DBR1, BORCS8-MEF2B,
CLCA2, BARHL2, PHACTR3, SAMD12, PTPRE, PHKG2, UGT2B15, NAA60, RIMS1, ZNF431, RBM25, CT47A9, RFFL, GLIS3, TBC1D23, MIDEAS, SPDL1, SHOC2, LMBR1, CT47A1, LLPH, AARSD1, STX1B, UBR4, FYN,
TOR1AIP2, FDCSP, PHYKPL, SOX6, WEE2, UIMC1, MTRNR2L5, EMC8, CSRP3, YJU2B, ZNF564, IGSF3, PPWD1, XPO7, SGIP1, USP54, PTPRM, ELP3, SMARCC1, PTP4A1, NCR1, LRRIQ1, PYGO1, TRIM44, SCN11A,
SLC35E3, EEF1A1, CC2D2A, DNAJC30, TYW5, ST18, SMYD3, TPX2, CHODL, SNURF, ATP13A5, GDF7, AVEN, GPATCH8, PRDM6, MPHOSPH9, CHD2, MEF2A, MYEF2, CDC14A, PHLDB2, ARHGAP29, CNTN6, KCNIP4, OR4D5,
BRIP1, CRLS1, PROCR, ADAMTSL1, CT47A7, ANGPT1, OXR1, E4F1, GAS2, SMR3B, ANTXRL, TMEM170A, UGT1A8, SEC16B, TNFSF10, PPP1R12A, TIAM1, WWP2, PRSS23, SLC1A3, ZNF611, SRPRB, DENND2B, CTNNBL1, CT47B1,
DCTN4, SRPX2, TDP1, NCLN, TRIM21, BOC, F11, OR2T2, ANGPTL1, DNAJC19, PPP4R3A, BMPR1B, TRPM8, USP53, GNAT1, ATOSB, KIAA1586, NXT2, PLEKHB2, ZRANB1, NDRG1, OR9I1, KCNE4, COX4I1, FAXC,
HOXB5, KBTBD12, SIDT1, TMX3, CT47A2, ADGRV1, DST, AKAP3, EYS, ZNF729, HOXA5, CPLANE1, CLNK, COL18A1, EDC4, REPIN1, CXorf58, KDM6A, ADAR, RBM26, CCDC177, YLPM1, KLHL24, PITHD1, IKBKG,
SLC3A2, POLE4, JAKMIP1, NMD3, C1orf198, MBD5, KIAA1328, PREPL, GGCT, MARK2, FYCO1, RIMKLA
